Transcription factor: GTF2I (general transcription factor IIi)
Species: Homo sapiens
Database: ChEA3 tissue library, ovary
Content: genes co-expressed with the factor in samples of this tissue

Co-expressed genes (300):
GTF2IP4 ZMYM4 KRIT1 ZC3H11A ZMYM2 ZNF644 ZNF107 DDX6 AKAP9 PHIP TOP2B RALGAPB BIRC6 ZBTB41 GOLGB1 QSER1 USP34 ANKIB1 PCM1 LRBA PDS5A SP3 ZNF292 PUM2 STAG1
WAPL ROCK2 TRIP12 REST ARFGEF1 NIPBL CEP295 FHIP2A RIF1 ZNF518A PEX1 TMEM260 SETX DMXL1 ASH1L ZNF33A PIK3C2A FNBP1L RICTOR ZNF148 MED13 PATJ ASXL2 ZNF680 ATF7IP
ATM UBN2 PIK3R4 VPS13C EPC2 SF3B1 ZNF800 BMPR2 RAB3GAP2 PIK3CA TNKS2 TRAPPC8 KDM3B NCKAP1 ZBTB33 EDEM3 PPP1R9A DENND11 BMPR1A ELF2 TPR EEA1 EFCAB14 TRMT1L ITSN2
BICRAL MSH3 ARHGAP5 DSG2 SUCO RAB11FIP2 RBM12B HIVEP1 SMARCAD1 KMT2C MOB1A ARID2 ICE1 PURB THADA TTC3 BLTP1 ZBED6 FGD4 EXOC4 PBRM1 SORT1 KIDINS220 OXR1 VCPIP1
SPAST ZDHHC20 NF1 SOS1 CAPN7 LMBR1 UTRN SNX13 ZNF770 MAP3K1 PRKCI EPC1 PLCG2 PREPL CEP97 MYO5C SPG11 NRIP1 CREB1 TRAPPC11 CDC42BPA AQR MGA HOOK1 PKN2
AFF4 EIF2AK2 HELZ NPAT JMJD1C CLOCK ZNF322 SCAF8 UBR5 GOLGA4 MTR RB1 AFTPH ABI2 KDM5B UBR2 DPY19L4 TMEM248 RBAK MAP4K3 VEZF1 CLASP2 PHF20L1 AKAP11 ZNF146
ZBTB44 DOP1A WASL WDFY3 ZFP62 AHNAK ZZZ3 XIAP TCF12 FRS2 STAG2 ADNP ALMS1 TAF1 RP11-301M17.2 MKLN1 SFT2D2 KANSL1L SOS2 DNAJC13 IQGAP1 OTUD4 FRYL AHCTF1 SIX4
NUP133 ZBTB10 ETAA1 ATP2B4 ZYG11B BTBD8 ZNF623 ALG10B PTPN4 MIS18BP1 DOCK9 HEATR1 CNOT1 TAOK1 DNAJC10 PUM1 RLF ZNF664 NSD1 SYNE2 MSL2 CEP192 CENPC NUP153 COP1
RALGAPA1 DICER1 ERBB4 ZNF91 RANBP9 HLTF ADD3 LPP ZNF138 SENP7 DZIP3 PARP8 CFAP97 CD2AP ALG10 PRKDC RAB22A CENPF ASPM MYEF2 PAPOLG TRIP11 GTF2A1 NUP205 ZNF678
TTC21B THNSL1 MAP9 SCYL2 ZKSCAN8 ADGRA3 ATF6 RIMBP3C DHX57 SCAI LIN54 USP9X FBXO34 ATAD2B ERBIN CRYBG3 SPIN1 ZMYM6 PTPN12 XRN1 PRRC2C ZNF254 LTN1 SLMAP CRNKL1
OSBPL8 WDR26 XPO4 CAND1 MAN1A2 HIP1 KTN1 BRWD1 TBL1XR1 DENND4C MBOAT1 CASD1 ZC3H14 KLHL24 OPA1 PHC3 HNRNPLL TIA1 PPP2R3A PDCD6IP STRN ZBTB1 KAT2B FNIP1 SCAF11
RAD50 MACF1 DOCK7 TET1 SBF2 EXOC1 ZNF92 IRF2BP2 ZNF655 PHF6 PARP4 RBM27 VPS50 ACAP2 DYRK2 SMAD2 HEATR5B CARF SMC5 FAM20B ATG2B MORC3 BAZ1B U2SURP HECTD2
